GO term: oligosaccharide metabolic process
Species: Xenopus laevis
Database: Gene Ontology annotations
Description: The chemical reactions and pathways involving oligosaccharides, molecules with between two and (about) 20 monosaccharide residues connected by glycosidic linkages.
Identifier: GO:0009311
Synonyms: oligosaccharide metabolism
Parent terms: is a carbohydrate metabolic process
Child terms with annotated genes: disaccharide metabolic process (1); oligosaccharide biosynthetic process (3)
Aspect: biological process
Evidence codes: IEA electronic annotation

Genes annotated directly (1):
- mogs.L (mannosyl-oligosaccharide glucosidase L homeolog): acts upstream of or within, IEA

Further genes annotated to more specific terms (4):
- mgat2.L (mannosyl (alpha-1,6-)-glycoprotein beta-1,2-N-acetylglucosaminyltransferase L homeolog)
- mgat2.S (mannosyl (alpha-1,6-)-glycoprotein beta-1,2-N-acetylglucosaminyltransferase S homeolog)
- mgat2l.L (alpha-1,6-mannosyl-glycoprotein 2-beta-N-acetylglucosaminyltransferase like L homeolog)
- treh.L (trehalase L homeolog)
